# HTRA1-related autosomal dominant cerebral small vessel disease

Organism: Homo sapiens
Source: Orphanet rare diseases and associated genes

A rare genetic cerebral small vessel disease characterized by subcortical ischemic events associated with cognitive decline and gait disturbance with an age of onset typically in the sixth or seventh decade of life. Imaging reveals white matter hyperintensities, status cribrosum, lacunar infarcts, and sometimes microbleeds. Extra-neurological manifestations are absent.

Associated genes (1):
- HTRA1 (HtrA serine peptidase 1): disease-causing germline mutation(s), PMID:26063658

Identifier: ORPHA:482077
Parent terms: is a HTRA1-related cerebral small vessel disease
